pantothenate:sodium symporter activity
Sus scrofa, Gene Ontology annotations

Enables the transfer of a solute or solutes from one side of a membrane to the other according to the reaction: pantothenate(out) + Na+(out) = pantothenate(in) + Na+(in).

Identifier: GO:0015498
Parent terms: is a modified amino acid transmembrane transporter activity; is a monocarboxylate:sodium symporter activity
Aspect: molecular function
Evidence codes: IEA electronic annotation

Genes annotated directly (1):
- SLC5A6 (solute carrier family 5 member 6): enables, IEA
